# Abnormal Aorta Smooth Muscle Morphology MP:0009865

Organism: Mus musculus
Source: Enrichr library MGI Mammalian Phenotype Level 4 2024
Set type: genes associated with a phenotype
Resource: http://www.informatics.jax.org/

Genes (13):
Abcc9, Col3a1, Efemp2, GULOP, Idua, Lmna, Lox, Mgp, Pdgfb, Plod1, Ramp2, S1pr1, Thsd4
